# cyclin-dependent protein kinase holoenzyme complex

Organism: Gallus gallus
Source: Gene Ontology annotations
Aspect: cellular component
Evidence codes: IBA biological aspect of ancestor; IDA direct assay; IEA electronic annotation; ISS sequence or structural similarity

Cyclin-dependent protein kinases (CDKs) are enzyme complexes that contain a kinase catalytic subunit associated with a regulatory cyclin partner.

Genes annotated directly (2):
- CCND1 (cyclin D1): part of, ISS; IBA
- CCNA2 (cyclin A2): part of, IDA PMID:8282760; IEA; ISS

Genes annotated directly: part of, IBA (18):
CCNJL, CKS2, CCNO, CCND2, CCNB3, CCNG1, CDK17, CCNJ, CCNI, CDKN1A, CDK9, CCNI2, CKS1B, CDK1, CCNF, CDK15, CCNB1, CNPPD1

Genes annotated directly: part of, IEA (9):
CCNC, CCNH, CCNL1, CCNL2, CDK5R1, CDK7, CDK8, MNAT1, PCNA

Genes annotated directly: part of, IBA; IEA (5):
CDK3, CDK6, CCND3, CDK14, CDK2

Further genes annotated to more specific terms (18):
GTF2H1, CCNA1, CCNT1, GTF2H3, CCNE1, CDK19, GTF2H5, CDK13, MED12, CCNK, CDK12, ERCC3, RB1, SNW1, GTF2H2, BCCIP, A0A8V0X772, CCNT2

Identifier: GO:0000307
Synonyms: CDK holoenzyme
Parent terms: is a serine/threonine protein kinase complex
Child terms with annotated genes: cytoplasmic cyclin-dependent protein kinase holoenzyme complex (1); cyclin K-CDK12 complex (2); cyclin K-CDK13 complex (2); nuclear cyclin-dependent protein kinase holoenzyme complex (22); cyclin A2-CDK1 complex (1); cyclin A1-CDK2 complex (2); cyclin A2-CDK2 complex (3); cyclin D3-CDK4 complex (1); cyclin D1-CDK6 complex (1); cyclin D3-CDK6 complex (2); cyclin E1-CDK2 complex (2); cyclin E2-CDK2 complex (1); cyclin L-CDK11 complex (2)
